ZNF253 (zinc finger protein 253)
Homo sapiens, ChEA3 tissue library, pancreas

Content: genes co-expressed with the factor in samples of this tissue

Co-expressed genes (300):
ZNF626, ZNF681, CHST9, SLC25A53, SESN3, ZKSCAN7, ESRRG, ZNF615, AP5M1, PTPRD, EYA3, RAP1A, FAM120B, ZNF582, ZNF852, HDX, NLGN1, GRIA3, PLPPR1, ABHD17B, DACH1, SESN1, PIAS1, CXXC4, RC3H1,
METTL14, ARMH4, HTR1F, SRSF12, ZNF564, SIM1, OARD1, A1CF, GLT1D1, ZNF836, HELQ, GNAI1, SENP7, RP11-366M4.11, PDK3, RAB3C, CTXND1, ZNF606, USP51, AQP4, PGR, PTPRT, CDH10, CSRNP3, ZNF614,
STXBP4, HS6ST3, ZNF610, FGF12, WNK3, NDUFB10P2, FNBP1L, ZNF197, USP27X, SOX5, TRAPPC13, CSNK1G1, ZNF660, ZNF85, ZNF35, SMAD5, GCNT4, TIMM10B, TENM1, PROX1, ZNF280B, CBR4, ZFP3, MTERF1, RAB3B,
ZNF260, RCAN3, ZNF134, CNTN3, C1QTNF3-AMACR, HDHD2, SPATA7, TDRP, PDZK1, MMP16, FAM184A, STXBP6, ZKSCAN2, KLHL20, ZNF230, MAML3, ZNF620, WDFY3, KCNJ13, MIA2, ZNF682, INPP5F, ZNF415, RGS17, ETFDH,
MAP2K4, NCAM1, ACVR1C, ZNF540, MED28, TASP1, MCOLN3, LCORL, GSTA4, FBXO25, CERT1, SPOCK3, PLET1, LINGO2, SCN3B, RP11-460G11.2, DCP1B, PCDHA3, ZFP14, CAMK2D, PRKD1, GALNT13, BBS9, DPH3, RPS6KA6,
TMEM178B, ZDHHC21, RNF152, AMACR, IPO5P1, ZMYM2, PRR14L, PDS5B, MTMR7, FRRS1L, EPB41L3, TTC8, PCDHA5, VSTM2A, GRK3, BRAF, SMIM8, GPRIN3, VSNL1, ENAM, KIF3A, AC016894.1, DICER1, CCR9, JAKMIP2,
STK32A, CD200, PDCD4, MAPK10, ST8SIA3, ZNF135, FAR2P2, ZNF33A, ZNF583, PLCE1, CD302, BTF3L4, SNX2, ZFP28, ZNF570, IRX2-DT, ANKRD46, HELZ, ZNF649, XRN1, GPRASP3, KIAA0232, ZNF322, CNOT4, ZNF14,
ZNF189, ZNF561, MTCO1P11, KCNIP1, KDM4C, SCFD1, ZNF81, TRIM61, RUNX1T1, RALGPS1, KCNMB2, ST18, IREB2, CACUL1, CNTN4, SREK1IP1, TMEM184C, APC, ABI2, PDE3B, TSPAN2, SIKE1, DSCAM, ST3GAL6, CEP68,
SLC36A4, USP30, CLSTN2, RP5-1052I5.2, ZNF781, CPEB3, C3orf38, UNC79, RP11-529H22.1, RNF180, TNKS, ATP1B2, RNF8, CERKL, TMEM117, CDK8, TCEAL2, ZCCHC18, CRBN, ACOT13, ZNF136, FBXO16, R3HCC1L, PTH2R, KIAA1958,
SLC6A4, ZFP82, MBD5, GAB1, ZNF141, MLLT10, VPS37A, SGCZ, ASB14, RIC8B, CBX5, ARMCX1, PLXNC1, TRMT10A, AGA, RP11-526D8.11, RABL3, FBXL4, KCNJ6, ZBTB14, ING3, SERPINI1, MTERF4, ZNF271P, TMSB15B,
FRS2, PRLR, ADGRG5, CACNB2, STX17, MLIP, ANKRD17, HIPK2, ATP5MKP1, MTRF1L, GCH1, PBX3, LRRC4, PIK3C2A, ZNF826P, PPHLN1, MTMR9, NDUFA5, NSUN6, PHF3, ZNF709, PPP2R1B, TSPYL4, ZNF813, ZNF613,
TENT5A, CBLL1, TMEM196, ZFP62, ST13, CCNI, SNX13, SNAPC3, HEPACAM2, ZNF708, SMARCAD1, KLHL7, ASB8, ITFG1, CACNA2D2, B3GALT1, ENPP2, CREB1, TRAF6, ZNF644, RMDN2, ARL5A, ZNF616, FOXP2, SOX6
